Set: histone acetyltransferase activity (GO:0004402)
Species: Caenorhabditis elegans
Database: WormEnrichr library GO Molecular Function GeneRIF Predicted zscore
Set type: genes predicted for the term from their co-expression with genes already linked to it

Genes (200):
tbcd-1, T07C4.3, nfi-1, F41H10.3, psme-4, ythc-2, aspm-1, rga-3, Y41D4B.4, cpb-3, T16G12.6, pid-5, htp-3, parg-1, msh-2, taf-6.2, mlst-8, T19B4.5, ubr-5, brf-1, M116.5, par-4, ttc-17, mip-2, clk-2,
R05D3.12, tpp-2, C09D4.4, smc-4, mask-1, H04D03.2, crml-1, him-1, F26G1.1, cku-70, npp-15, smgl-2, gldr-2, H05L14.2, catp-6, wrn-1, rtel-1, ifet-1, scc-2, K06B9.4, Y35H6.3, cua-1, magu-1, D1044.6, dna-2,
R11D1.1, inpp-4B, hcp-1, pgap-1, imb-3, citk-2, bath-34, lin-36, tim-1, eri-1, K11H3.4, ecps-1, npp-6, M106.2, K05C4.4, dom-3, hrde-1, zyg-9, snpc-4, B0511.12, ints-2, mdt-17, Y48G1C.8, C27F2.7, wago-1,
npp-21, F26F2.7, Y48G1BL.5, mrp-7, bath-7, duo-3, glh-3, rde-1, ced-3, apc-17, R10H10.7, usp-4, Y57A10A.1, Y57A10A.4, mel-28, ints-1, C17G10.1, nefr-1, T23H2.3, duo-1, Y56A3A.16, nmy-2, trr-1, uba-2, ZK688.5,
top-3B, polq-1, klp-19, F55A11.4, dcaf-1, met-2, atl-1, xpf-1, lex-1, T11G6.5, let-711, rcor-1, W06E11.1, gsox-1, nos-1, Y53C10A.1, him-17, mre-11, T26A5.2, rrf-3, icp-1, hira-1, C18H2.2, K12D12.5, cmtr-1,
pold-1, imb-2, smc-6, zim-3, pole-1, F25G6.9, ect-2, heri-1, let-363, sep-1, Y102A5C.5, maco-1, T24B8.7, drp-1, hsr-9, herd-1, sqv-5, sas-1, F33E11.3, F45F2.10, ani-1, R119.1, ztf-20, C32D5.10, C50F2.2,
npp-10, thoc-1, lrg-1, R06C7.2, hpo-40, ddx-19, spd-5, mut-7, smc-3, C30G12.6, rmh-1, tlk-1, C10G11.6, gex-3, glp-1, apc-1, C28A5.1, npp-3, ufd-3, isw-1, dock-11, tra-2, cyk-3, hrpk-2, kin-4,
W04A8.6, F54B3.1, T14B4.1, attf-3, athp-1, btf-1, msh-6, npp-12, gld-4, athp-2, sin-3, dgk-4, natc-1, Y57A10A.31, npp-14, Y77E11A.7, K11H3.8, Y59A8B.21, Y119C1A.1, npp-9, cip-2A, bltp-2, rod-1, vps-8, gla-3
